Organism: Gallus gallus
Source: Gene Ontology annotations
Aspect: molecular function
Evidence codes: IBA biological aspect of ancestor; IEA electronic annotation

Genes annotated directly (5):
- B4GALNT4 (beta-1,4-N-acetyl-galactosaminyltransferase 4): enables, IBA; IEA
- CSGALNACT2 (chondroitin sulfate N-acetylgalactosaminyltransferase 2): enables, IEA
- CSGALNACT1 (chondroitin sulfate N-acetylgalactosaminyltransferase 1): enables, IEA
- B4GALNT3 (beta-1,4-N-acetyl-galactosaminyltransferase 3): enables, IBA; IEA
- B3GALNT2 (beta-1,3-N-acetylgalactosaminyltransferase 2): enables, IEA

Further genes annotated to more specific terms (20):
- B3GALNT1 (beta-1,3-N-acetylgalactosaminyltransferase 1)
- CHSY1 (chondroitin sulfate synthase 1)
- CHSY3 (chondroitin sulfate synthase 3)
- EXTL2 (exostosin like glycosyltransferase 2)
- GALNT1 (polypeptide N-acetylgalactosaminyltransferase 1)
- GALNT10 (polypeptide N-acetylgalactosaminyltransferase 10)
- GALNT11 (polypeptide N-acetylgalactosaminyltransferase 11)
- GALNT12 (polypeptide N-acetylgalactosaminyltransferase 12)
- GALNT13 (polypeptide N-acetylgalactosaminyltransferase 13)
- GALNT14 (polypeptide N-acetylgalactosaminyltransferase 14)
- GALNT15 (polypeptide N-acetylgalactosaminyltransferase 15)
- GALNT16 (polypeptide N-acetylgalactosaminyltransferase 16)
- GALNT2 (polypeptide N-acetylgalactosaminyltransferase 2)
- GALNT3 (polypeptide N-acetylgalactosaminyltransferase 3)
- GALNT6 (polypeptide N-acetylgalactosaminyltransferase 6)
- GALNT7 (polypeptide N-acetylgalactosaminyltransferase 7)
- GALNT9 (polypeptide N-acetylgalactosaminyltransferase 9)
- GALNTL6 (polypeptide N-acetylgalactosaminyltransferase-like 6)
- GBGT1 (globoside alpha-1,3-N-acetylgalactosaminyltransferase 1)
- WBSCR17 (Williams-Beuren syndrome chromosome region 17)

GO term: acetylgalactosaminyltransferase activity
Catalysis of the transfer of an N-acetylgalactosaminyl residue from UDP-N-acetyl-galactosamine to an oligosaccharide.
Identifier: GO:0008376
Synonyms: GalNAc transferase activity
Parent terms: is a UDP-glycosyltransferase activity; is a hexosyltransferase activity
Child terms with annotated genes: polypeptide N-acetylgalactosaminyltransferase activity (15); N-acetyl-beta-glucosaminyl-derivative 4-beta-N-acetylgalactosaminyltransferase activity (2); alpha-1,4-N-acetylgalactosaminyltransferase activity (1); glucuronylgalactosylproteoglycan 4-beta-N-acetylgalactosaminyltransferase activity (2); glucuronosyl-N-acetylgalactosaminyl-proteoglycan 4-beta-N-acetylgalactosaminyltransferase activity (4); galactosylgalactosylglucosylceramide beta-D-acetylgalactosaminyltransferase activity (1); globoside alpha-N-acetylgalactosaminyltransferase activity (1)
